microRNA set: positive regulation of actin cytoskeleton reorganization
Species: Homo sapiens
Database: miEAA, miRPathDB GO Biological process mature

microRNAs (2):
hsa-miR-125b-5p, hsa-miR-663a
